# frontonasal suture morphogenesis

Organism: Danio rerio
Source: ZFIN single-gene phenotypes, by affected structure or process
Aspect: biological process

The process in which the frontonasal suture, between frontal and nasal bones, is generated and organized.

Genes whose perturbation gives this phenotype (1):
- specc1lb (sperm antigen with calponin homology and coiled-coil domains 1-like b): (arrested) zf393Tg + MO2-specc1lb ZDB-PUB-131115-1

Identifier: GO:0097095
Synonyms: nasofrontal suture morphogenesis
Parent terms: is a craniofacial suture morphogenesis
